Organism: Homo sapiens
Source: Enrichr library ARCHS4 Tissues
Set type: genes most highly and specifically expressed in a cell line or tissue across uniformly processed public RNA-seq samples
Resource: http://amp.pharm.mssm.edu/archs4

Genes (2316):
MTND1P6, KRT26, IGKC, UCP1, KLK11, RARS1P1, RAD51AP1P1, CALM2P3, KRT8P3, KRT8P9, MEIG1, CHP2, NRBF2P3, CLRN3, GLRA4, KRT39, XKR9, AOX3P, FTH1P16, RPS3AP35, POU5F1P4, KRT18P52, SERPINA2, NRBF2P2, TMEM45B,
MTND5P16, IGKV1D-16, KRT17P5, ATP8B5P, EEF1A1P24, ACTBP7, SPINK4, PRR13P2, MYL10, FRMPD2, RPS10P18, CA2, GPR33, MTND5P33, UBE2V2P2, FAM197Y9, PRDM9, RPS15AP27, TPT1P5, IGLV1-36, ARL14, CFHR3, NBEAP1, ST13P13, RPL21P71,
ZNF556, GABRR3, AKR1B10, ERN2, HERC2P8, PHB1P4, SGO1P1, OR12D3, CCL20, TNRC18P2, PRAC1, ACCSL, TFF1, RPS17P14, RPL35P9, SNTG1, PHKG1P2, RPL35AP21, PSG6, KRT18P12, IGKV6D-21, LGALS2, TIMD4, KLKP1, GSG1,
RPL7P27, EIF3EP2, KLF17P1, BRD7P1, BCO1, FTH1P25, LCT, CD200R1L, IGKV3-7, ARL5C, KRT18P38, LHX9, IGLV2-34, HNRNPA1P5, TM4SF5, IGLV2-33, ATP5F1AP3, RPL7P12, BANF2, KRT40, PDE4C, ARMC8P1, EEF1A1P21, MTCYBP14, GAPDHP16,
RPL29P28, OTC, KRT18P18, CFHR4, HRCT1, UBTFL5, IL22RA1, SUCLA2P3, RPL7P46, IGHV3OR16-15, ASS1P5, KRT8P37, MS4A18, ZPLD1, RAD17P2, CCDC27, LRRC37A12P, ARMS2, RPL3P8, RPSAP42, KRT8P38, MC2R, KRT18P57, NUGGC, CCNB2P1,
MTND5P35, RPL3P1, RPSAP3, CYP3A5, MTHFD2P7, HLA-DPB2, MYH4, ZNF705EP, RPL17P44, KIF4CP, ASS1P7, CKMT1B, MT1HL1, DHX9P1, SLC60A1, ICE2P1, NDUFB8P2, RPL21P131, SALL4P7, RNF183, HNRNPA1P32, SFN, SUN3, CCL15, GRK7,
KRT8P47, RPSAP2, MTCO3P15, SCEL, MFAP5, SLC6A2, TPT1P8, IGHV2-5, FDPSP5, IGHV1OR15-9, CLCN3P1, RPSAP22, IGKV1D-33, H2BC26, YWHAZP7, DPPA2, UBQLNL, RPL23AP61, CYCSP45, RNF223, TRPM6, YY1P1, HLA-DRB7, KRT8P43, EEF1GP4,
HSP90AB4P, NPB, PMCHL1, KRT18P61, FFAR4, IGHA2, RPSAP76, KRT18P14, TPT1P3, IGLV2-18, OSTCP1, ABCB5, WNT9B, YTHDF2P1, STAB2, LRRC37A7P, SEPTIN14P19, YTHDF1P1, GSTA3, PROP1, IGKV2-40, ODAD2P1, PHB1P11, PHB1P8, GOLGA8F,
NLRP12, SPTLC3, KRT8P20, MUC3A, GDI2P2, RPL22P22, GAPDHP23, TMPRSS11F, RPL10P5, CD177P1, TECTB, GOLGA6A, ERVFRD-1, IGHV5-51, PLEKHS1, RPL21P108, SMPDL3B, RPS16P8, VENTXP4, RPS3AP53, IGKV1-17, TRGVB, EIF4BP2, SULT6B1, S100P,
KRT18P39, GOLGA8G, SLC39A5, PRDM7, WBP2NL, PES1P2, OR4F13P, FER1L6, MMP27, IGHV3-19, HNRNPA1P56, ANKRD22, ST6GALNAC1, MKRN2OS, NPM1P39, ASB15, PPP1R8P1, KRT8P22, MAGEB3, CGB2, RPL15P20, RPL21P127, PRSS37, DHRS9, SCNN1A,
SLC25A5P4, CLDN16, DNAAF6, SLC9A2, KRT8P29, EYS, IGLV6-57, RPL29P7, B3GNT6, SPCS2P1, DYNAP, EGLN3P1, FBXO47, RBMX2P3, RPL21P18, RPL7P8, KRT18P43, IGHV3-60, IGLV3-16, FTH1P10, RPL23AP6, LAMA1, TAF7L, IGKV1D-27, CYP2C19,
KRT32, C7, RPL29P30, GAPDHP28, RPL36AP21, USP29, SDR9C7, PABPC1P8, SRSF10P1, CEACAMP5, ST13P12, IL1R2, IGKV1D-35, HHLA1, USH2A, RPL31P63, IGLV1-41, SLC25A34, CEACAM8, IGKV3OR2-268, ZCWPW2, RPL23AP41, IFIT6P, DAZAP2P1, LILRP1,
AOC1, ASMT, FPR3, IGHV1-45, SLC25A24P1, TRIM49, CPA6, IGHV1-2, SEPTIN7P8, KARS1P3, RPS20P25, HNRNPKP3, PARP4P2, UQCRHL, BTF3P6, TRIM31, IGKV1-39, PPP1R1AP1, ANO7, SCNN1G, SLC22A8, NCMAP, KLK1, GPRC6A, OAS1,
DUX4L32, RPL23AP48, MIPOL1, PSMC1P3, HNF4G, HMGB2P1, RPS3P6, IGLV8-61, FTH1P21, ME2P1, FAM9B, CYCSP4, TPTE2P3, SPMIP9, ADIPOQ, IGKV1D-43, OFD1P6Y, SOD1P1, ZG16, FTH1P4, MRPL40P1, FOXN4, OPRK1, IGHG4, ZIK1P1,
FCRL5, WBP11P1, CRIPTO, KRT18P28, TSGA13, HNF1B, PATE4, PLA2G4D, KRT8P7, CD24P4, MTCO3P21, IGLV9-49, OR2B7P, SLC25A3P1, IGHV1-69-2, ATOH1, KRT12, HOXB13, CYP4Z1, GAPDHP44, RPL3P12, RNF17, GAPDHP25, KRT8P32, CDC50CP,
IGHG2, LCN2, RPL21P129, OLA1P2, RPL23AP96, RBM22P4, KCNA7, IGLV3-9, GOLGA6C, RPL19P18, SLC25A3P2, HK2P1, LHFPL7, ZNF302, ATP5F1AP10, COL10A1, OR6M1, PRAMENP, IGHV4-59, ZNF603P, CFAP47, NENFP2, EEF1A1P42, HTR4, LARP4P,
RHO, TRPM1, CYP3A43, LDHAP3, SNRPGP2, IGHV3-79, ICE2P2, AKR1B10P1, RPS4XP4, TUBAL3, MUC16, RBM46, RPL14P5, PPP1R14D, NPSR1, NPFFR1, EIF4A1P6, LGALS4, EEF1A1P26, PTPRH, OFCC1, CTAGE13P, SAMD13, SDCBPP1, ADAM7,
CERS3, ZAN, MTND1P22, NDUFB4P3, STARD6, UGT1A6, NMUR2, NOPCHAP1, RPL23AP86, ALDOAP2, AXDND1, OR3A3, CES1P2, TUFMP1, RPS7P3, GOLGA6L17P, VPS35P1, GNGT1, RPL7P5, TATDN2P3, NXPE4, HMGB1P8, RPS17P2, IGHV3-35, IGKV3-15,
HSPA9P1, ACTP1, KRT8P18, MTNR1B, EPS8L3, RPS2P1, GAGE1, OOSP1P2, RNFT1P3, EEF1B2P2, HNRNPCP8, XRCC6P1, RPSAP10, ACTBL2, RBMXP2, SSX6P, PPIAP10, AQP8, YWHAEP1, ENTHD1, PRSS55, SSX3, NLRP4, IGLV2-28, FXYD3,
IGLV2-23, UQCRBP3, KRT18P68, CEACAM22P, CYP51A1P1, RPS4XP8, SPATA3, RPSAP43, ACTG1P19, IGHGP, CD177, DSG4, MYRFL, GIP, TMEM247, PPIAP28, GPR82, SHCBP1L, ANKRD30BP1, CCNG1P1, TFDP3, FSCN3, TMEM213, RPL29P25, SLC25A5P2,
NLRP11, SGCG, PPP3R2, KLHL33, RPL23AP55, AMZ2P2, IGHG3, ADGRG4, SCNN1B, WASF4P, RPL7L1P5, ZNF670-ZNF695, PGK2, ACTG1P21, TCAF2, RPL7P60, IGKV2-24, B3GALT5, SLC67A1-AS, GAPDHP73, GDI2P1, EIF4A1P8, CYP24A1, CTSE, GAPDHP70,
CICP5, NANOGNB, TRIM49D1, RPL7AP3, HMGN2P17, FER1L5, TEX13C, BUD31P2, CFTR, SSX13P, HNRNPA1P54, KRT8P33, TOX4P1, MTND2P5, CCL11, EIF4BP8, JCHAIN, GNAT3, RPS11P6, AMY1B, KRT8P49, SLC9C2, HNRNPKP4, IFNW1, OR52H1,
ITLN1, KRT8P39, GLULP3, MEP1A, B3GNT7, KRT8P8, CASP1P2, HNRNPA1P19, FOXA3, SPACA3, MZB1, ZDHHC20P4, MORF4, MYL12BP2, RPL8P2, LYZL4, IGLC5, BTF3P11, CIBAR1P2, PDE11A, SULT1B1, ZPBP, RPL23AP44, LAMB4, CPB1,
DDX18P6, CYSLTR1, TBX10, RPSAP66, KRTAP4-1, UGT2B17, RPSAP51, IGLC3, MTCO1P42, KRT80, RPL17P40, UGT1A10, ANKRD30A, ATP5MC2P4, HEPH, MTND5P27, PADI2, H3C9P, DRC11L, HSPD1P1, SDR16C5, NOSTRIN, PSG9, IGKV3D-15, OTOP3,
EHF, PTPN2P1, SLC25A5P3, RPL3P3, RPL5P20, RPSAP39, MUC4, SPDEF, NLRP5, GOLGA6D, TBCAP2, RPL21P41, MRPS31P2, OPHN1, TCP10L2, GYG2P1, DAOA, GPX5, IGKV2D-24, HMGN2P32, PKD1L2, ACTA2, RPL26P30, TPH1, FRG2C,
CDC27P3, IGLC6, EML6, KCNH5, PSG1, FCGBP, GAPDHP71, CYP4F12, CA7, ZNF299P, SUMO2P3, TPI1P1, DPRXP5, RPS2P52, PRSS46P, IGKV2OR22-4, CLIC6, IFNA13, EEF1GP8, KRTAP5-9, ANKRD19P, IGLV1-47, SDHDP2, IGLL5, IGHV3-7,
RPL14P3, C1GALT1P2, GJB1, LPIN3, IGHV1OR16-1, CYP4F30P, RD3, EIF4E2P2, TATDN2P1, COL6A5, NDUFA3P4, IGHV1OR15-1, CCL23, IGHV3-64, GBP1P1, PHGR1, CDH17, CNTD1, IGHV3-20, MMP20, IGHV4-39, BPIFB4, IGLV3-10, MOGAT2, MYL12AP1,
RPL21P11, PRG3, HNF4A, RPL23AP89, RPL23AP19, IGLV7-43, ILF2P1, RPL7AP6, TUBBP1, SLC18A1, PPP1R36, MEIOSIN, CHMP4C, DNAH8, DCAF13P3, KRT18P20, MTND1P36, MUC7, RPL23AP43, MMP12, RPL23AP59, CDHR5, UBA52P7, VIL1, TRIM64B,
CYP2B7P, GAPDHP39, CEACAMP1, FBXL21P, DNAH3, DPPA2P4, OR52L2P, IGHV3-47, ZC3H11D, IGKV3D-20, MTND2P21, GUCA1C, CCNB3P1, SIGLEC12, NPY2R, MYLK3, TRPC7, SLC15A5, SPATA31D5P, RPL19P13, ENO1P3, GAPDHP2, RPL17P2, IGLV4-69, ANKRD36BP2,
ADCY10, TMPRSS2, MESTP3, IGKV1OR2-118, KRT8P31, GOLGA6L22, RFPL3, CT62, GAPDHP42, RPS6P22, PSG7, MRPS10P2, CCNHP1, EIF2S2P5, LCTL, IGHV1-24, RPSAP4, WDR87, IGKV1D-17, CEACAMP10, IGKV2-29, SGK2, IGKV1-9, PKP4P1, EEF1DP1,
UGT1A7, EEF1A1P36, TCERG1L, LDHAL6CP, ZSWIM5P2, ETF1P3, GALNT3, HKDC1, DNAJA1P2, OR6R1P, FAM197Y8, IGHV3-13, MYH13, OR11H4, NPM1P52, KRT18P55, NR1I2, IL1RAPL2, EEF1A1P38, CNTNAP3P5, TUBB4BP7, REG4, EIF3KP1, CBLIF, RPL21P116,
PKHD1, SDCBPP3, CATSPER2P1, EDDM3B, KRT33B, DNAJC19P7, CTNNA1P1, RPSAP72, RSPH1, OGN, BPIFA4P, SLC26A5, PTPRQ, TRIM53BP, IGKV1-5, TEX9, DDX4, UQCRBP1, GLULP4, OR52I2, IGLV2-11, FMO6P, BCAS1, GAPDHP75, TEX11,
HTR3E, METTL15P3, ATP5MFP6, RPS3AP29, MTND2P9, ATP8A2P3, PHACTR1, CEACAM7, LRRC37A14P, CCL15-CCL14, CNTNAP3P1, RAB25, PLA2G10, PSMB3P2, NOX5, ARSLP1, IL7, TMPRSS4, RPSAP23, TFCP2L1, HMGB1P28, RPL5P34, RPS15AP1, OR10AA1P, RPL19P21,
KRT18P1, ANKRD62, KRT18P8, MTND4P16, KRT8P50, RPS3AP4, KRT19P1, SFT2D3, OR2AT1P, RHBDL2, POF1B, DUXAP1, IGLV2-5, PPIAP23, RPS26P34, RPSAP25, SMC1B, RPS5P3, OR52N3P, PIPSL, AGXT2, KRT24, IGHVII-31-1, KRT8P45, GALNT5,
PABPC1P2, IGKV1-13, RPL5P26, PLPP2, OTOP2, CXADRP2, AWAT2, RAB6C-AS1, BCAS2P1, SPINK5, PRSS29P, RASSF6, RPL36AP51, CLDN8, MMP3, NIFKP8, IGLVI-63, TMPRSS11A, TOPORSLP, TMPRSS12, RPL3P11, FRG2B, RPS7P5, RPSAP69, HMGB3P17,
BPIFC, NIFKP4, KRT18P40, SLC22A2, PA2G4P1, EPYC, IGKV1-33, MTND1P3, TPM3P2, DRC7, IGKV4-1, CCKAR, HNRNPA3P16, TMPRSS7, TNS4, ADGRG7, CPN1, RPL19P11, CYP4F23P, RPL22P18, CUL1P1, RPS6P20, PNLIPRP2, KRT18P59, PRAC2,
TET1P1, HMGN1P17, GSTM3P2, VIP, IGLV3-21, MTND4P6, HMGN2P24, KRT18P3, IGKV2OR2-2, ACTR3BP4, ST13P20, API5P2, BCL9P1, GUCA2A, RPSAP49, SLC25A5P8, H2BC16P, GAPDHP38, TUBB8P2, OR7E55P, SPMAP2L, MTND4P11, ADAMDEC1, YWHAEP5, EDDM3A,
TPK1, EIF3FP1, RPL21P67, RPS3AP6, CCDC190, PSG3, RPS26P54, ACTG1P9, KRT84, NPM1P30, SCGB2B2, AIPL1, VDAC2P4, B3GNT3, PANX3, IGHV1-18, NPM1P10, DRD3, LRRC36, PSMC1P4, C1QTNF9, TPTE, RNFT1P2, RPL7P20, IGLV1-50,
MIOXP1, INSL5, PKD2L1, NFYAP1, RANP5, NDUFB4P12, IGKV1D-13, UGT2A3, PYY2, NR2E3, AADACL4, OR2T3, GCG, RPS7P15, KRT18P65, APOL4, PTCHD3, IFI27, ATP5MGL, RPS4XP21, RPS4XP15, PRPF38AP1, TERF1P3, RPL7P41, BOLA3P4,
GALNTL5, HEPACAM2, CYP3A4, RPL35AP33, CLDN3, PCSK5, AARD, RAD21L1, DDX6P2, RPL23AP83, CIDEC, SLC6A5, PPIAL4F, RPS10P16, CABP5, MCF2L2, RPL21P10, KLK15, MGP, IGKV1OR1-1, CDX1, RPL5P11, HSPA8P14, TEX26, ATP1A4,
IGHV1-58, SLC47A1P1, RPL31P35, PRELID3BP7, SMIM31, HSPA8P5, CLDN4, SUPT4H1P2, PKMP4, ZNF534, BCL2L14, IGLV3-1, RPL23AP78, ACTG1P20, SPATA31D3, CD46P1, AKR1D1, CLIC1P1, CNBD1, PRDX2P4, OR10D1P, MKI67P1, RBM17P2, C4BPAP2, MTCO1P54,
ASS1P2, HMGB3P14, IFNA1, RPL7P52, CYCSP11, PRORY, HOXB7, IGHV3-30, IGHV3OR16-9, CCT4P2, IGHV2-70, RPS14P4, IGHV3-36, IGHV3-66, AGGF1P10, IGHV4-28, OR13C5, LRRC74A, PLEK2, ACSM2A, HSP90B3P, IGHV1-46, OR6W1P, PSMC1P12, C1DP5,
RPS6P12, HSP90AA5P, NBPF7P, MALL, HSPA8P20, HMGB1P11, PPIAP32, TLL1, USH1C, KRT8P5, FAUP2, PPP1R1B, RSU1P1, IGLV7-46, CA1, IGHV3-21, PLD5, IGKV1-8, SLC36A3, ATP6V0E1P2, IGLV3-19, RPSAP48, C1GALT1P3, MISP, MTND5P6,
RPL19P14, RD3L, SLC17A4, PRSS8, HMGB1P48, ZNF90P1, IGLCOR22-1, PHB1P1, EEF1A1P34, PLSCR5, DBIL5P2, PDLIM1P2, MUC12, FDPSP8, NTMT2, HOXB9, KRT8P10, PKD1L3, RPL23AP77, SLC6A14, KRT8P36, RPS17P1, LHX8, LRATD1, ASNSP6,
UGT2B10, RPL34P26, CDHR2, RPS15P9, PGBP, CAPN9, ZNF965P, RAB6C, EPS15P1, IGHV3-33, TSPAN1, MYO1H, ATF4P2, PTMAP3, EIF3KP2, RBM22P2, CHTF8P1, ATF1P1, OR2W6P, PRSS3P1, BAGE2, AHCYP2, OR10A6, ADAM3B, HNRNPKP1,
RFPL4A, PRAMEF17, GPR26, KRT8P23, SCN10A, RPL5P9, GFRAL, PNLIP, SLCO6A1, SCN11A, MAP1LC3C, RPL12P37, TRIM49D2, ACTBP14, TCP11, ANKRD20A11P, CIR1P1, SPMIP11, ELMO2P1, MYH16, RPL21P5, ACOT11, TNN, CEACAM6, GLIPR1L2,
GIPC2, PCK1, AKR7L, ANKRD26P1, KRT18P6, HNRNPA1P37, ITGB6, TERB1, LCMT2, EEF1DP5, USP26, SLC5A8, RPL7AP25, HSPA8P11, AHCYP7, CXADRP3, KCNC2, RPL23AP11, IGKV2-30, PDCL3P3, APOL5, NPM1P11, RPS18P13, AMMECR1LP1, MTCYBP24,
IGKV1OR2-9, IGKV1OR9-2, MS4A2, OR3A1, CYP4Z2P, PRSS3, FTH1P12, FAR2P4, IGKV1OR2-6, COX4I1P1, BTBD7P1, GPRC5A, PAICSP3, KRT18P21, RSPH10B2, CDK4P1, UBA52P3, STMND1, POM121L1P, RPS3AP12, HNRNPA1P76, DPRXP2, R3HDML, RPS10P28, ASB4,
HSD3B2, ATP5F1AP2, RPEP4, IGLV1-62, PLA2G2A, UGT2B15, GTF3AP1, CALM2P4, SLC25A48, OR2K2, PTPRR, KRT18P17, LIPH, RPL7P21, SPAG17, RPL23AP85, RPL7P26, ABRA, RBMS2P1, KRT8P34, GOLGA8Q, IGHV4-55, RPL35AP3, KRT8P15, ELOBP1,
RPL29P24, IGHV3-25, POTEKP, UBE2Q2P10, DPP3P2, CYCSP55, COL6A4P1, VPS25P1, TRIM60P14, AGR2, PRAP1, CDX2, VWA3A, RPS7P12, NUCKS1P1, IGHV3-22, TRIM60P17, KERA, SAA4, RPL7L1P11, IGHV3OR16-8, ABCC12, RPL7AP33, IGKV2D-30, IGHV3OR15-7,
CLRN1, ACTBP12, RPS12P31, COX6A1P2, HNRNPUP1, OR51E2, UBBP5, FABP2, RPL5P17, IGKV2D-29, NPAP1P3, GVINP2, BUB3P1, IGKV1D-12, MS4A6A, NANOGP6, CLCA3P, HMGCS2, RPL23P11, LINGO2, SLC13A2, SCARA5, HAPLN1, OR7E46P, CHST6,
RPSAP67, KHDC1, OR4N2, NANOGNBP2, IGLC2, TAS2R10, HMGB1P9, PHB1P3, RPL29P2, CHRNA1, VSIG2, TPTE2P1, AMY1A, EEF1A1P20, ATP5MFP1, TARDBPP1, CWH43, SCML2P1, ZNF705G, ANXA13, RPL18P13, TDRD5, PRELID3BP6, LRRC31, NPM1P50,
RPL37P6, HSD3BP2, MTCO3P9, SNAPC5P1, IGLV3-25, IGHV3-63, LRRC19, CFAP65, ENAM, NPM1P45, RPL23AP71, ODF4, ADAD1, UGT1A8, TBC1D21, MTCO1P6, ACTR3P2, EI24P2, GLDN, SSX4, CTF2P, TPM3P8, MDS2, PHB1P7, IGKV1-16,
CYP2AB1P, ZNF705D, GUCY2F, A4GNT, SSX4B, RPL5P24, TTC39A, SAGE1, ARIH2P1, ZIM2, CLCA1, DMP1, ACTBP9, IGHV7-81, NIPA2P4, DYNLL1P1, SLC25A6P2, ANKRD7, SMARCE1P5, RPL23AP80, GUCY2C, CLNK, REP15, STAP2, RSU1P2,
PAICSP2, CCL21, CACNA1S, PDLIM1P1, SHH, MTATP6P3, RPL7AP4, SDAD1P2, KRT8P35, HAP1, KYNUP3, GDF5-AS1, PLSCR2, BAK1P2, IGHV1OR15-4, ADH1B, GAPDHP69, ATP5PDP1, CLEC2A, MTCO2P17, CCDC122, IGHV6-1, KRT18P35, IGLV10-54, HLA-DQB2,
ANXA2P1, KRT19P2, ITIH6, RPS12P21, RPL34P33, ADAM29, KRT18P48, A1CF, GYG1P3, CFHR5, SAMD7, GAB4, XRCC6P4, ZNF736P9Y, HSD17B2, VDAC1P1, IGHV3OR16-13, IGHV3-53, NIFKP1, OR13D1, ARSH, SLC44A4, DEFB108B, RNF212B, COPS8P2,
HMGB1P29, SLC9A4, ATP5PDP2, RPL32P33, IGKV1OR9-1, RPL21P104, SATB2, LSM3P2, KRT8P11, CLEC19A, BNIP3P41, RPL7P43, POTEF, GAPDHP27, WFDC2, CA12, UGT8, MROH9, FUT6, RPL32P31, THUMPD3P1, EEF1B2P5, HSD3BP3, RPS8P3, MYL12BP1,
KRT75, HSPA8P9, COL17A1, RPL21P23, ARL6IP1P2, ACTG1P15, NIFKP3, ZSCAN4, PSG2, MYO1A, SPATA31A7, PAX1, GSDMA, HDAC1P1, EIF4E2P1, CAPN8, MIX23P5, RPF2P1, UQCRHP2, KRT18P9, IGHV3-43, POM121L4P, ACTG1P14, PROS2P, ABI3BP,
ARPC3P2, RPS23P2, SRP72P1, RPL31P41, GRHL2, ADH5P2, XAGE1A, OR7E12P, KRT18P19, SDCBPP2, LEFTY1, RPL7P48, ATP2C2, RBM43P1, GXYLT1P4, PIP5K1B, IGHV3-48, GLP2R, TMIGD1, ILDR1, SEL1L2, BTF3P4, ZSWIM5P1, IGKV2D-40, API5P1,
MAPRE1P1, IGLC4, RPS23P7, IGHV3-49, SERPINB5, H2AZP1, RNF186, EIF4BP3, TAF1L, HERC2P5, GRAMD4P7, RPL23AP16, KRT8, TGM4, KRT36, HIGD1AP9, PDZK1IP1, PSME2P2, KRT18P23, PIGR, KRT18P36, KRT8P13, VPS26AP1, RPS10P2, CLCA4,
IGLV3-27, RPL21P126, KRT8P1, OACYLP, MCHR2, IGLV1-51, COX6B1P4, IGLV2-8, TMPRSS11E, AADAC, GGTLC2, RPL7P36, GAPDHP76, TRIML1, SLC22A24, IL31RA, ALOX15P2, LMNTD1, EIF2S2P2, IGHV3-42, ACTG1P16, RPL21P12, OR4D1, ERICH6, BTF3P13,
MTRNR2L7, FAM217A, LMOD3, GAPDHP31, PYY, PRELID3BP4, RPL23AP18, IGKV1OR-2, IGLV2-14, ATP5MC1P4, ATP5MC2P1, SHOX, MGAM2, PSMA3P1, STX19, RPL21P121, HMGN2P6, CEACAM5, C8A, IGKV2-26, RPSAP17, WFDC6, PHB1P20, ARL5AP3, ACTL7A,
INAVA, IGHV3-73, RPL23AP58, IL20RA, ACTN4P1, SLC25A5P6, RPL31P61, FABP5P10, ALDH7A1P1, CA4, ISX, ARF4P1, RBM17P3, OR2D2, SLCO1B7, RPL7P11, MTND6P9, PRR15L, MUC22, RPL5P32, CLIC5, IGLVI-70, RPL7AP31, NCAPD2P1, MTND5P8,
STPG2, RPL27AP5, TMC4, GAPDHP66, PRR13P5, SLCO1B3, SI, TSPAN10, ABCA12, RPL36AP41, TFF3, OOSP1, C3P1, IGHV3OR16-12, NCOR1P1, KIAA2012, RPL21P13, FAM197Y6, ADIG, PRSS1, TSHB, ADH1C, TMEM238L, SCRG1, PGAM1P5,
ASS1P10, IGHV1OR15-6, SLC12A8, TFAP2D, RPS6P25, PADI1, RPL7L1P8, RPL7P32, ACSM4, TMCO5A, HNRNPA1P22, PRR13P3, RPL39P5, ZNF519P3, RPL23AP8, CCDC162P, CYLC2, CATSPERD, GPR32, IGHV3-71, FCF1P3, RPL6P29, ESRP1, MSH4, GUCY2GP,
VDAC2P3, LRRC77P, MARK2P4, FABP5P5, SNRPD2P1, KRT8P21, POTEE, RPL5P5, SACK1B, MTND3P10, ODAD1, LSM3P5, IGHV7-56, HMGB1P20, MUC2, SMIM22, AOX2P, MORC1, IGHV1-3, KRT19, TSHR, TRIM72, CYP2B6, PRAMEF19, GGT6,
RPL23AP75, RAP1BP3, ANXA2P3, OPN5, SLC25A31, KRT18P10, BICDL2, KRT27, RPL31P11, HSPD1P9, SPINK1, GCNT2P1, HSPA8P16, PPARG, IGKV1OR22-1, ARF4P2, KRT8P40, GGTLC1, HMGN2P11, TINAGL1, PRSS54, PA2G4P2, KRT18P58, ACTG1P17, POTEG,
MED6P1, RPL22P19, RPL26P35, DRC12, TRBV29OR9-2, EIF3IP1, DUX4L46, RPL6P9, GOLGA6L2, WT1, AKR1B15, ACTG1P4, C1orf146, RPS26P55, TPM3P4, RPL23AP35, RPL3P5, ABCF2P1, KRT18P16, CDC27P2, ITPRID1, CD1A, CLNS1AP1, ACTG1P1, SMPD4P2,
IGKV1D-37, NOTO, OR4A49P, DEFB134, IGHV3-74, KATNBL1P3, KRT18P26, IGKV2D-26, ACTBP8, PPIAP9, PTP4A1P1, PIGFP1, IGKV1D-8, IGHV1-67, ELF3, OOEP, ST13P18, IGHV7-34-1, DUX4L35, KRT18P64, EEF1A1P2, SULT1C5P, DUX4L37, RPL5P27, SPAM1,
FAM3D, SEPTIN12, MTND2P31, NOX3, CFL1P4, PLCZ1, MOGAT3, RPL13AP2, NBPF5P, CBX1P3, MYL12BP3, IGKV3D-7, CES5A, MT1H, RPS27AP2, IGKV3-20, IGLV3-22, FTH1P1, ACTBP1, PSMA6P1, KRT222, HIGD2B, KRT18P22, EFCAB5, MGAT4D,
SLC36A2, UGT2B4, ZNF716, GSTA9P, HSPA8P18, PSMD10P2, CCDC144NL, GAPDHP64, ANKRD30BP2, ZNF80, PLAAT2, RPSAP18, GUCY1B2, AWAT1, BTN1A1, MIP, LGMNP1, KRT20, TMEM236, NPY5R, TPRG1, OR8B5P, NPM1P23, SPDYE22P, SLCO1B1,
RPS3AP50, RPL10L, IGKV1D-42, SLC26A3, RPS3AP54, BPIFB2, NXF4, RPL21P132, IGLC1, OSTF1P1, ALG3P1, CICP20, SPA17P1, GBP7, KRT8P30, SLC30A10, GAPDHP20, OLFM4, ZNF33CP, IGLV5-48, ATP6V1G3, EFCAB10, HMGN2P46, INSC, RPS6P8,
DUXA, OR7E21P, GLRA1, ZP2, PSMC1P11, IGKV1-12, NDUFB9P2, TRIM51FP, PTMAP1, RPS6P21, GAPDHP41, PRDM1, ALG1L15P, OR5BT1P, SLC9C1, SCN7A, IGKV2D-18, FTH1P20, ROPN1, MS4A12, SLC44A3-AS1, IGHV1OR15-3, MT1M, FOXD2, MTND5P30,
STRCP1, KRT18P33, LYPLA2P1, GAPDHP37, HNRNPA1P40, TMEM212, XAGE5, RPL23AP12, CYP2G1P, RPSAP11, ANKRD30B, IGKV1-6, GOLGA8IP, IGLV3-12, IGKV1OR10-1, ZNF807P, IGKV2-18, RPL36P16, PADI3, SPATA16, KRT18P11, PA2G4P3, IGHV3-41, MTND1P2, CAP1P2,
ATP10B, KRT8P19, FMOD, GAPDHP72, SPATA2P1, KRT8P14, FABP5P3, TRABD2A, CCDC172, UPK1A, STOML3, IGHV4-61, RPS27P20, CCND3P1, TMEM239, SPDYE4, TSPAN8, IGKV2-4, HNRNPA1P30, CES1P1, ACSM5P1, SLC28A2, OR9N1P, DRD5P2, ENO4,
MAPK6P2, ABCC13, RPL27AP8, OR10Y1P, NPM1P37, PRR27, PPP1R14BP5, MPZL2, NMNAT1P1, RPL34P23, IGHV1OR15-2, RPSAP21, GABRR1, NXPE2, ATP5PBP5, ENPP3, ANKRD20A8P, AHCYP5, SULT2B1, DCAF4L2, EEF1DP4, AKR1C8, RPS18P1, IGHV3-23, KRT8P25,
TPTE2, IGHV4-34, KRT18P15, PTMAP2, EXPH5, DRD5, OR52I1, IGHV3-75, IGKV1OR2-108, RPS3AP24, TARDBPP2, OGFOD1P1, DDC, RPS27AP3, RPL35P5, RPL3P10, MRPS15P1, ANKFN1, STRC, CXCL13, VN1R93P, HMGB3P3, SLC51B, IGKV1D-39, AGMO,
ACTG1P23, KNOP1P5, PGLYRP4, CXXC1P1, CFAP74, GAPDHP61, SLC25A5P5, PSMB11, OR1J1, SPATA31F3, HDAC1P2, IGHV3-15, MYO5BP2, PSMD4P1, KRT8P42, SH3RF2, MTND5P10, ARPC3P5, DPEP1, ZNF587P1, PTMAP4, ST13P5, SMARCE1P1, GADL1, PKMP5,
ADH1A, GOLGA8EP, RPL37P15, SUCLG2P4, RPL7P29, CHST5, AP1M2, PIWIL3, IGLL3P, PXT1, ACTBP6, BTF3P5, UPB1, RPS15AP25, MKRN9P, UBTFL8, EIF4BP5, SERPINB13, ALG14, CCT6P2, SDHCP4, LPAR4, CUBNP3, KRT18P37, RPL30P15,
FRK, HEPHL1, OR9Q1, RPL21P106, CFAP52, SLC4A4, SLC35G3, ANKRD20A17P, HMGB1P4, GDPGP1, KRT8P24, RPS4XP5, RPL32P28, MYO5BP1, CHIAP3, IGLV4-60, RPS3AP32, SAA2, HADHAP1, RPL5P33, NF1P9, PCOTH, MYL6P4, HSD11B2, RPL36AP40,
HHLA2, CALCR, CFL1P2, ART2P, SLC44A3, HLA-V, OR8B7P, KRT18P67, GPX1P2, YWHAEP7, ADAM3A, GAPDHP21, RPS10P27, NOX1, HSPD1P7, ALDOAP1, IGKV3-11, SCIN, KRT18P25, RBBP4P4, GSTP1P1, ACTG2, TXNP4, LPA, HSPB9,
RBMY2FP, CHST9, EEF1GP3, OR2H1, RPS15AP5, SDHCP2, TXNP5, ZPBP2, SUCLG2P2, WDR64, SDCBP2, VDAC1P11, CDC27P1, CALM2P1, ASS1P9, MYO5B, RPL5P25, ZNF723, RPA4, SUMO2P16, KLRF2, BAK1P1, FUT2, ADTRP, SCGB2A1,
ADAD2, SLC25A38P1, ASB18, CNTNAP5, PDZPH1P, RPLP0P7, CHIAP2, NEK2P4, CNPY1, RPS3AP14, IGHV7-27, AKR1C4, GPX2, LYPD8, HSPD1P6, KRT8P48, OTOGL, IGHV3-38, IL11, IGHA1, IGHV3-72, DCAF8L2, MYL6P1, IGKV7-3, LRRC69,
RPS24P18, ANKS4B, IGLV1-44, MAB21L4, IGHV3-62, UBE2NL, IGHV4-4, CEACAM1, PSG4, TTC22, TXNDC8, EIF3LP3, BTNL3, GAPDHP49, RGR, TPI1P4, BRIX1P1, FREM3, FUT3, TRIM40, SLC35F4, GPR151, CDK15, HMGB1P39, ZNF771,
FTLP1, RPL7AP71, L2HGDH, SLC22A6, CUBNP2, BTNL8, TOPAZ1, IGHV4-31, NIPAL1, RPS3AP30, PDILT, SSX2, SYCP1, MUC20, IRF6, KRT18P24, OR1X1P, GPA33, RSPH6A, FAM177B, TLR12P, BCORP1, MYH15, TINAG, CNN2P8,
IGHV3-11, SOSTDC1, GAPDHP68, TMC5, RPL21P122, IGKV1-27, IGKV1OR2-1, ASS1P11, RPL21P111, DDX53, SLC25A5P7, KRT8P41, TECRL, BARX2, FMO5, PRDX2P1, SULT1E1, TNFRSF17, ALG1L7P, H3P44, CNGB3, HNRNPH1P2, BIK, PLS1, TMPOP1,
ATF4P1, MUC13, KRTAP5-7, SELENBP1, MROH2B, PRPF38AP2, CAPN6, HOXA13, KRT18P29, C3orf85, APOOP5, PRUNE1P1, RPL7L1P9, RPL7P22, E2F3P2, HMGB1P19, GABRB2, MTCO1P17, ANXA10, CEACAM3, ANKRD18DP, RNF7P1, SLC25A6P4, COX6CP10, KRT18P51,
RPS19P1, MICOS10P3, BMP3, RPL31P49, TTLL6, LCE5A, PATE2, TAT, RPL23AP31, KIAA1217, MYL6P5, PPIAP16, KRT8P17, TRPV3, IGKV2D-28, LGALS9C, IGBP1P4, IGKV6-21, IGLV5-45, IGBP1P3, DNASE1L3, SLC22A11, PRELID3BP5, ATP5F1CP1, NXPE1,
MT1G, SSX2B, PHB1P10, RBMX2P2, PPIAP25, RPL7P61, SRPK3, KRT8P44, ABCG5, MUC17, KYNUP1, ANKRD20A9P, RFPL4AP6, MYL6P2, CYP4A11, OSTCP2, PTK6, WFDC8, TPI1P3, IGKV1OR2-11, PMPCAP1, GCNT3, BNIP3P8, PSMD12P1, GUCA2B,
LRTM3, ZIM3, AADACL3, AGR3, NAT2, MRPL2P1, RPL23AP30, CYCSP28, ADAMTS20, ST13P3, TRIM43, KCNU1, SLC13A1, IQCF1, ACTG1P12, SLC9A3P2, IGLC7, TRPC5OS, RPL12P29, NPM1P40, IGHV1-69, DNAJB13, RPL23P4, XAGE1B, SPMAP2,
POLD2P1, CCDC170, TPMTP1, SNRPCP4, HMGN1P7, FTLP5, IGHG1, FABP1, IGLV1-40, RPL7P45, IGLV5-37, TXNP1, HAO1, KRT25, SNAP23P1, LRIT2, KIR3DP1, BPIFA3, HSPE1P6, HSPA8P4, AP1B1P1, IGLVI-56, AMD1P1, MS4A8, ZNF847P,
GSDMC, IGHV3-6, DRD5P1, PDCL2, HSPD1P8, MAP3K15, GDA, CACNA1D, TEKT5, GALE, ADAM18, DUOX2, TYR, ACTG1P24, AK2P2, SPATA31C1, OR10AE1P, KCP, PSMC1P7, OR52P1, GAPDHP40, UGT2B7, GNRHR2, SMPD4P1, LRRC2,
ANKRD62P1, OR11A1, OR7E94P, FBXW10B, UBE3AP2, ST13P6, IGKV3D-11, LRRC37A11P, GAPDHP65, KRT18P27, IGHV3-16, SPATA4, DMRTC2, OR6V1, NAA11, KLK3

Set: COLONIC MUCOSA
